PF-06442609
Homo sapiens, Probes & Drugs

Targets (7):
- APH1A (aph-1A gamma-secretase subunit): cellular pActivity 8.22
- APH1B (aph-1B gamma-secretase subunit): cellular pActivity 8.22
- KCNH2 (potassium voltage-gated channel subfamily H member 2): cellular pActivity 5.04
- NCSTN (nicastrin): cellular pActivity 8.22
- PSEN1 (presenilin 1): cellular pActivity 8.22
- PSEN2 (presenilin 2): cellular pActivity 8.22
- PSENEN (presenilin enhancer, gamma-secretase subunit): cellular pActivity 8.22
